Organism: Homo sapiens
Source: Enrichr library HuBMAP ASCTplusB augmented 2022
Set type: marker genes of a cell type
Resource: https://hubmapconsortium.github.io/ccf-asct-reporter/

Genes (108):
ZNF438, MTRFR, CCR9, MAP1LC3B, SLC7A3, PLCH1, CD5, LCK, CCSAP, ADA, SMPD3, AIF1, CD3D, TRABD, PAFAH2, CENPV, TRAT1, MOB1B, CDCA8, APOL3, HRH2, CD38, PVRIG, MLLT11, GUK1,
CD300A, EPHX2, RP11-488L18.4, SNRPN, CD2, NMI, MAL, LMO7, MED29, PRMT7, FCGRT, RNH1, TGOLN2, LCP2, LAIR1, NUP62, LRRN1, CFP, CD244, CD96, RHPN1, ZAP70, SLA, TRDC, TLE5,
DCUN1D2, RAB9B, SLC25A6, CCDC69, C21orf58, GCSAM, ADAM22, RASGRP1, ANXA1, RFLNB, WHAMM, LAT, CAMK4, SLC46A3, PHF11, SH3BP5, SELL, MKRN3, ATP8B3, CNDP2, TIPE1, IL10RB, PPP1R11, TMIGD2, GSTK1,
TSR2, TPTEP1, IL27RA, CD7, DGKA, RRN3P1, SPN, IKZF2, IPCEF1, BTN2A1, NDUFA10, CD1B, ALDH5A1, IFI16, GFI1, CD1E, NREP, ANKRD36BP2, ISG20L2, LMF2, VSIR, GRAP2, TMEM71, GRN, TTC24,
TESPA1, GTPBP6, SLC6A20, SYP, SMIM24, TMSB15B, UPF3A, CD3G

Set: Gamma-Delta T cell - Thoracic Thymus
